# JUND (JunD proto-oncogene, AP-1 transcription factor subunit)

Organism: Homo sapiens
Source: TransmiR v3, literature

Activated microRNAs (1):
- hsa-mir-29b-1: feedback loop; PMID 25788572
